Transcription factor: NFYB (nuclear transcription factor Y subunit beta) (part 2 of 3)
Species: Homo sapiens
Database: UniBind robust binding sites
Method: ChIP-seq peaks with a well-placed motif match, within 1000 bases of a transcription start site; from most of the collection's experiments

Genes with a site, most supported first, continued:
RAB11B, MIR4999, RAB11B-AS1, MARCHF2, ZNF559, ZNF559-ZNF177, PIN1, PIN1-DT, MRPL4, ICAM4-AS1, RAVER1, AC114271.1, TYK2, MIR1238, CDKN2D, DNM2, MIR638, TMED1, C19orf38, SPC24, RAB3D, TMEM205, CCDC159, SWSAP1, AC024575.1,
PRKCSH, ODAD3, ECSIT, ZNF627, ZNF833P, ENSG00000289985, ZNF823, ZNF441, ZNF491, AC008543.5, ZNF440, ZNF69, ZNF700, ENSG00000267179, ZNF763, ZNF433-AS1, ENSG00000286098, ZNF433, ZNF844, ENSG00000214189, ENSG00000290812, ZNF20, ZNF136, ZNF44, ZNF563,
ZNF442, ZNF443, ENSG00000268870, ZNF709, ENSG00000269755, ENSG00000196826, ZNF564, ZNF791, ZNF490, MAN2B1, WDR83, TNPO2, GET3, JUNB, RTBDN, GCDH, CALR, YJU2B, ZSWIM4, DCAF15, RFX1, AC022098.4, PRKACA, ASF1B, ADGRL1-AS1,
AC011509.1, DDX39A, GIPC1, DNAJB1, TECR, MIR639, HACL2, AKAP8, AC005785.1, AKAP8L, CYP4F3, CYP4F2, OR1AB1P, RAB8A, FAM32A, C19orf44, CALR3, TMEM38A, SMIM7, ENSG00000268790, OCEL1, BABAM1, ENSG00000269307, DDA1, GTPBP3,
BST2, BISPR, MVB12A, AC010319.3, SLC27A1, FCHO1, B3GNT3, RPL18A, ENSG00000273654, MAST3, MPV17L2, RAB3A, AC005759.1, LSM4, GDF15, ISYNA1, FKBP8, KXD1, COPE, DDX49, SUGP2, SLC25A42, TMEM161A, ENSG00000213999, ENSG00000064489,
RFXANK, BORCS8, ZNF101, ZNF14, ZNF253, ZNF93, ZNF682, ZNF90, ZNF486, ENSG00000267383, ZNF737, ZNF626, ENSG00000269110, ZNF714, ZNF431, ZNF708, ZNF493, LOC105372321, ZNF429, AC123912.1, ZNF257, ZNF675, ZNF681, RPSA2, ZNF726,
ENSG00000283403, LOC100420587, AC008798.2, ANKRD27, RGS9BP, ENSG00000290058, CEP89, FAAP24, CEBPG, PMIS2, LINC01766, RBM42, ZBTB32, LIN37, PROSER3, ARHGAP33, ALKBH6, ENSG00000248101, LOC101927572, WDR62, THAP8, TBCB, POLR2I, LINC00665, LINC01535,
DPF1, YIF1B, CATSPERG, TSLIG3C, RYR1, HNRNPL, SIRT2, NFKBIB, SARS2, MRPS12, PAK4, PAF1, MED29, PLEKHG2, DYRK1B, SERTAD1, AC010271.2, SERTAD3, SHKBP1, LTBP4, NUMBL, COQ8B, SNRPA, ACTMAP, ENSG00000268975,
RAB4B, ENSG00000171570, HNRNPUL1, DMAC2, ATP1A3, ENSG00000285505, ZNF574, ENSG00000289115, DEDD2, ZNF526, CIC, ENSG00000213904, IRGC, TOMM40, ENSG00000267282, APOE, RELB, TRAPPC6A, BLOC1S3, ENSG00000242675, ERCC2, ERCC1, FOSB, RTN2, OPA3,
EML2, QPCTL, SNRPD2, ENSG00000279407, SIX5, ENSG00000267395, NOVA2, CCDC61, HIF3A, PPP5C, CALM3, PPP5D1P, PRKD2, SLC1A5, AC008622.2, ARHGAP35, TMEM160, DHX34, ENSG00000288827, NAPA, BICRA, BICRA-AS2, EMP3, SYNGR4, TMEM143,
CYTH2, LOC105372430, SPHK2, AC022154.1, DBP, SEC1P, IZUMO1, NUCB1, BAX, FTL, GYS1, RUVBL2, CGB2, ENSG00000267335, CGB1, CGB7, ENSG00000283251, KCNA7, LIN7B, PPFIA3, C19orf73, AC011450.1, RPL13A, PRR12, PRMT1,
AP2A1, MED25, VRK3, ZNF473, MYH14, KCNC3, AC008655.2, ENSG00000279676, AC011473.3, AC063977.6, LOC100133225, SIGLECL1, ETFB, AC008750.5, ENSG00000268889, AC018755.1, ENSG00000269388, PPP2R1A, ZNF766, ZNF331, CNOT3, DNAAF3, LOC124904795, KMT5C, AC020922.4,
COX6B2, IL11, RPL28, UBE2S, ISOC2, ZNF628, ENSG00000269859, ZNF524, FIZ1, NLRP4, ENSG00000279959, ZNF444, ZSCAN5A, ZSCAN5A-AS1, AURKC, ZNF543, ZNF304, AC005261.2, ZNF17, ZNF749, ZNF772, ENSG00000268163, ENSG00000268266, ZNF416, ZNF211,
ZNF551, ENSG00000269026, ZNF776, ZNF586, ENSG00000268750, ZNF587B, ZNF417, ENSG00000269476, VN2R19P, ZNF8-ERVK3-1, ZNF8-DT, ZNF8, RPS5, MIR4754, ZNF584, ENSG00000232098, ZNF324, ENSG00000267858, MZF1, RPL23AP79, EIPR1, ID2, MBOAT2, ENSG00000290023, YWHAQ,
TAF1B, GRHL1, LOC105373422, AC010969.1, KLF11, RRM2, PDIA6, LOC105373429, RDH14, LAPTM4A, ENSG00000223734, AC098828.2, RHOB, ENSG00000290108, KLHL29, WDCP, ENSG00000286829, DNAJC27, DNAJC27-AS1, ENSG00000289567, SELENOI, ADGRF3, CENPA, AGBL5, ZNF513,
SUPT7L, SLC4A1AP, TRMT61B, ALK, YPEL5, LCLAT1, SLC30A6, SLC30A6-DT, YIPF4, LINC03063, HNRNPLL, DHX57, MORN2, ZFP36L2, LINC01126, THADA, PLEKHH2, PPM1B, ENSG00000273106, ENSG00000285542, EPAS1, CALM2, ENSG00000273269, MSH2, FBXO11,
LOC100506235, RTN4, CFAP36, PNPT1, SANBR, XPO1, LOC107985767, ENSG00000289855, FAM161A, ENSG00000289247, B3GNT2, EHBP1, OTX1, UGP2, ENSG00000289943, VPS54, LINC02579, ENSG00000226756, SLC1A4, RAB1A, ENSG00000226819, ETAA1, LINC01829, MXD1, C2orf42,
VAX2, ENSG00000277764, PAIP2B, ZNF638, SFXN5, PRADC1, CCT7, STAMBP, TET3, MTHFD2, AC073263.2, WBP1, SEMA4F, HK2, HK2-DT, SUCLG1, ENSG00000289076, DNAH6, RNF181, ENSG00000288858, USP39, POLR1A, PTCD3, IMMT, AC009309.1,
KDM3A, RMND5A, ENSG00000266931, ANAPC1P2, EIF2AK3, EIF2AK3-DT, STARD7, ENSG00000204685, ARID5A, LMAN2L, CNNM3, ENSG00000289135, ANKRD39, ACTR1B, LOC124900516, MGAT4A, TXNDC9, MRPS9, MRPS9-AS2, NCK2, AC064869.1, GACAT1, BUB1, LOC105373554, BCL2L11,
POLR1B, SLC20A1, ENSG00000237753, CKAP2L, PTPN4, RALB, IWS1, SFT2D3, SAP130, VMA22, IMP4, PTPN18, POTEE, ENSG00000285819, R3HDM1, ZRANB3, MCM6, ARL6IP6, PRPF40A, NR4A2, UPP2, ACVR1, PKP4, CCDC148, PSMD14,
PSMD14-DT, GCA, TTC21B, SCN9A, CERS6, SP5, LINC01124, ERICH2, ENSG00000234350, CYBRD1, HAT1, DLX1, DLX2, DLX2-DT, SP3, ENSG00000289296, OLA1, SP9, AC010894.3, ATF2, MIR933, AC096649.1, AC009478.1, SCHLAP1, DUSP19,
PMS1, ORMDL1, AC006460.1, GLS, STAT1, STK17B, COQ10B, C2orf69, LOC101927687, SGO2, NDUFB3, HYCC2, FLACC1, ALS2, FAM117B, KLF7, MIR7845, CCNYL1, FZD5, PTH2R, CPS1, LANCL1, AAMP, PNKD, CDK5R2,
AC068946.3, ABCB6, ANKZF1, ATG9A, ACSL3, SERPINE2, ENSG00000231534, AC009950.1, ARMC9, NUCLEOLIN, LINC00471, PTMA, COPS7B, PDE6D, MIR1471, UGT1A1, MROH2A, HJURP, GBX2, UBE2F, UBE2F-SCLY, SCLY, ILKAP, HES6, PER2,
ENSG00000283635, ENSG00000286160, HDAC4, HDAC4-AS1, LOC124908011, GPC1, CAPN10, CAPN10-DT, PPP1R7, PASK, DTYMK, ING5, TCF15, FAM110A, ZNF343, ENSG00000256566, NOP56, MIR1292, PTPRA, ADISSP, MAVS, PANK2, ENSG00000229539, PCNA, CDS2,
LINC00658, LOC124904863, LINC00654, ENSG00000233578, GPCPD1, TRMT6, MCM8, ENSG00000286235, AL023913.1, RRBP1, ZNF133, DZANK1, POLR3F, SEC23B, RALGAPA2, ENSG00000230400, LOC124904963, LINC01431, GZF1, ACSS1, GINS1, ID1, ENSG00000289875, BCL2L1, TPX2,
ENSG00000289492, TTLL9, DNMT3B, MAPRE1, E2F1, PXMP4, RALY-AS1, TP53INP2, LOC124904972, PHF20, RAB5IF, RBL1, MROH8, RPN2, LINC00489, CTNNBL1, SACK1D, PLCG1, PLCG1-AS1, CHD6, SRSF6, ENSG00000288000, SERINC3, LINC01260, YWHAB,
AL008725.1, PIGT, UBE2C, ACOT8, ZSWIM3, ZSWIM1, PCIF1, AL162458.1, ZMYND8, ENSG00000224565, CSE1L, CSE1L-DT, PEDS1, PEDS1-UBE2V1, PARD6B, AURKA, CSTF1, AL133232.1, AL157414.2, LINC01742, ATP5F1E, ENSG00000289837, SYCP2, FAM217B, LSM14B,
ENSG00000289236, ENSG00000130703, ADRM1, CABLES2, DIDO1, GID8, LOC105372725, TPD52L2, ENSG00000268858, ENSG00000290226, ENSG00000290523, LOC105377134, LTN1, USP16, AF129075.2, SOD1, ENSG00000234509, LOC101928107, GART, SON, ITSN1, CRYZL1, RCAN1, ENSG00000288711, ENSG00000159216,
VPS26C, AP001412.1, HMGN1, SH3BGR, ZBTB21, ZNF295-AS1, RSPH1, RSPH1-DT, WDR4, NDUFV3, ENSG00000289857, ENSG00000182912, PCBP3, LSS, MCM3AP-AS1, C21orf58, PCNT, DIP2A, ENSG00000289421, HDHD5, HDHD5-AS1, BCL2L13, ATP6V1E1, DGCR2, ESS2,
UFD1-AS1, C22orf39, UFD1, CDC45, SEPTIN5, ARVCF, TANGO2, DGCR8, ENSG00000290981, CRKL, P2RX6, ENSG00000284130, CCDC116, SDF2L1, LOC107985532, MIR301B, ENSG00000284630, YPEL1, MAPK1, ENSG00000231933, ENSG00000223704, HSCB, CHEK2, XBP1, Z93930.2,
NF2, ENSG00000223831, MORC2, TUG1, RPS15AP37, PLA2G3, PISD, RFPL3, ENSG00000289873, MCM5, AL049747.1, TXN2, FOXRED2, PDXP-DT, PDXP, LGALS1, ENSG00000100101, NOL12, TRIOBP, GCAT, ANKRD54, MIR658, GTPBP1, SUN2, ATF4,
TNRC6B, ENSG00000261202, MRTFA, SLC25A17, RBX1, L3MBTL2, TEF, ACO2, PHF5A, POLR3H, CCDC134, SREBF2, CENPM, NAGA, Z99716.2, LINC01315, POLDIP3, Z93241.1, RNU12, PACSIN2, SCUBE1, LINC01639, EFCAB6, EFCAB6-DT, RTL6,
PPARA, GTSE1, GTSE1-DT, ALG12, CRELD2, PIM3, SELENOO, TRABD-AS1, SBF1, CHKB, CHKB-DT, EDEM1, AC026202.2, AC026202.3, LMCD1, ENSG00000227110, ENSG00000224808, AC037193.1, SETD5, THUMPD3-AS1, MTMR14, OGG1, RPUSD3, CRELD1, TATDN2,
ENSG00000289763, HRH1, SNORA7A, LINC01267, NR2C2, FGD5-AS1, HACL1, BTD, ANKRD28, AC090945.1, DPH3, OXNAD1, LINC00690, SGO1, ENSG00000231304, TOP2B, MIR4442, NEK10, AC099535.2, SLC4A7, STT3B, ENSG00000288926, UBP1, MLH1, EPM2AIP1,
OXSR1, SLC25A38, AC104850.2, RPSA, MYRIP, ENSG00000223797, RPL14, ULK4, VIPR1, SS18L2, SEC22C, ENSG00000289558, ZBTB47, ENSG00000230084, HIGD1A, ENSG00000280571, TCAIM, AC104187.1, SACM1L, ENSG00000230530, LZTFL1, AC099782.2, CCDC12, MAP4, CDC25A,
CCDC51, TMA7, ENSG00000164053, AC134772.1, SLC26A6, CELSR3, ENSG00000228350, WDR6, QRICH1, ENSG00000290315, QARS1, RHOA, TCTA, ENSG00000290318, NICN1, ENSG00000283189, DAG1, APEH, GMPPB, RBM6, GNAI2, TUSC2, C3orf18, CISH, MAPKAPK3,
MANF, ENSG00000288988, DCAF1, DUSP7, NT5DC2, UQCC5, SELENOK, ENSG00000289063, CCDC66, TASOR, ARHGEF3-AS1, APPL1, HESX1, ARF4, ENSG00000272146, CFAP20DC, ENSG00000243295, LRIG1, KBTBD8, AC020655.1, SUCLG2, SUCLG2-DT, ENSG00000163602, CADM2, ARL13B,
PROS1, TOMM70, LNP1, TMEM45A, ZBTB11, ZBTB11-AS1, CEP97, NXPE3, CBLB, ENSG00000288848, BBX, LINC01215, IFT57, PLCXD2, USF3, QTRT2, CCDC191, ZBTB20, AC026341.1, ENSG00000288896, GSK3B, GSK3B-DT, RABL3, GTF2E1, GOLGB1,
ENSG00000288868, EAF2, IQCB1, SEC22A, CHCHD6, TPRA1, PODXL2, ENSG00000285600, RUVBL1, EEFSEC, GATA2, AC112484.1, CIDECP2, CFAP92, ENSG00000290001, CNBP, LOC105374101, EFCAB12, MBD4, IFT122, NUDT16L2P, NUDT16-DT, NUDT16, CDV3, NCK1,
NCK1-DT, CEP70, LOC124909439, RNF7, ENSG00000285558, TFDP2, RNF13, MBNL1, P2RY1, RAP2B, AC117394.2, ENSG00000289885, MME, SSR3, TRIM59, TRIM59-IFT80, KPNA4, KRT8P12, PDCD10, SERPINI1, GOLIM4, AC069243.1, MECOM, TERC, Telomerase-vert,
NCEH1, AC108667.2, ECT2, ACTL6A, NDUFB5, MRPL47, ENSG00000288698, SOX2, ENSG00000289435, MCCC1, SNHG33, KLHL24, ALG3, EEF1AKMT4, EEF1AKMT4-ECE2, THPO, ENSG00000289500, MAP3K13, SENP2, ETV5, DNAJB11, TBCCD1, HES1, ENSG00000289385, FAM43A,
XXYLT1, ACAP2, ENSG00000232065, NCBP2, NCBP2AS2, DLG1, DLG1-AS1, DRC9, LMLN, ZNF721, ABCA11P, PCGF3-AS1, MAEA, UVSSA, SLBP, TACC3, TMEM129, NSD2, MXD4, RNF4, ADD1, MSX1, JAKMIP1, C4orf50, JAKMIP1-DT,
WFS1, PPP2R2C, MAN2B2, MRFAP1L2, LINC02482, TADA2B, CFAP184, GRPEL1, AFAP1-AS2, NKX3-2, DHX15, LINC02506, AL136537.1, WDR19, ENSG00000249207, LIAS, RPL9, ENSG00000205794, ATP10D, ENSG00000286294, NIPAL1, CNGA1, FRYL, DCUN1D4, SNORA26,
DANCR, LOC107986281, MIR4449, AC104066.4, SCFD2, SRD5A3-AS1, TMEM165, CLOCK, EXOC1, CENPC, AC021180.1, G3BP2, SEPTIN11, ENSG00000289586, CCNG2, NAA11, CFAP299, HNRNPDL, ENOPH1, SCD5, SEC31A, THAP9, THAP9-AS1, COPS4, AC107067.1,
HERC3, FAM13A, EIF4E, AC019131.1, H2AZ1, ENSG00000245322, PPP3CA, PPP3CA-DT, UBE2D3, ENSG00000246560, CYP2U1, CYP2U1-AS1, HADH, PITX2, NEUROG2, ZGRF1, LARP7, GTF2IP12, ENSG00000291203, CCNA2, BBS7, BBS7-DT, LOC105377411, INTU, PGRMC2,
JADE1, SCLT1, C4orf33, PCDH10, PCDH10-DT, SCOC, ENSG00000196951, ELMOD2, LINC02432, LSM6, TMEM184C, ENSG00000251298, NR3C2, ETFDH, C4orf46, FNIP2, TMEM192, MSMO1, HMGB2, ENSG00000288728, FBXO8, CEP44, GLRA3, WDR17, SPCS3,
SPCS3-AS1, ENSG00000289149, ING2, ING2-DT, TRAPPC11, RWDD4, ENSG00000287349, IRF2, IRF2-DT, AC099343.4, CENPU, SLC25A4, LRP2BP, ANKRD37, AC108865.1, TPPP, ENSG00000289088, MTRR, FASTKD3, LINC02226, MIR4458HG, AC091965.1, LINC02213, OTULINL, AC106744.1,
ENSG00000249359, GUSBP1, C5orf22, DROSHA, MTMR12, TARS1, ENSG00000249572, CAPSL, CAPSL-DT, NADK2, SLC1A3-AS1, ENSG00000248587, PTGER4, ENSG00000289540, RIMOC1, AC008875.1, HMGCS1, MRPS30, MRPS30-DT, LINC02105, ARL15, ENSG00000288957, CDC20B, MIR449C, MTREX,
DHX29, PLPP1, IL6ST, IL6ST-DT, MIER3, PDE4D, DEPDC1B, ENSG00000287434, ERCC8, NDUFAF2, PPWD1, CENPK, CCNB1, AC010273.2, MRPS27, FOXD1, HMGCR, AC008897.2, POC5, XRCC4, TMEM167A, ENSG00000289462, CETN3, CETN3-AS1, ARRDC3-AS1,
NR2F1, ST8SIA4, ENSG00000289912, LOC105379109, FER, PJA2, MAN2A1, ENSG00000271849, TMEM232, STARD4, STARD4-AS1, APC, DCP2, DMXL1, ENSG00000249494, TNFAIP8, SNCAIP-AS3, CSNK1G3, ENSG00000288766, LINC02240, LMNB1, LMNB1-DT, FNIP1, ENSG00000273217, ENSG00000279584,
P4HA2-AS1, IRF1, ENSG00000288758, HNRNPA0, BRD8, KIF20A, CDC23, ETF1, ENSG00000289155, SPATA24, ENSG00000286403, PSD2-AS1, ANKHD1, ANKHD1-DT, ANKHD1-EIF4EBP3, IK, NDUFA2, MIR3655, AC005618.1, DELE1, ARHGAP26, LARS1, TCERG1, PCYOX1L, ENSG00000253618,
SLC26A2, PDGFRB, CD74, DCTN4, TNIP1, ENSG00000289970, G3BP1, ATOX1, LOC100652758, HAVCR2, MED7, THG1L, EBF1, LINC02202, PWWP2A, PTTG1, CCNG1, ENSG00000254186, HMMR, NUDCD2, MAT2B, PANK3, C5orf58, STK10, UBTD2,
CREBRF, STC2, NOP16, HIGD2A, RNF44, NSD1, MXD3, LMAN2, GRK6, PDLIM7, TMED9, NHP2, ENSG00000289726, HNRNPAB, ENSG00000289390, AC113348.3, MAML1, ENSG00000278965, RASGEF1C, MAPK9, MAPK9-DT, GFPT2, AC034213.1, CNOT6, AC008443.3,
LOC100507336, ENSG00000284823, AL139095.5, BMP6, EEF1E1, LOC105374910, ENSG00000265818, GCNT2, NEDD9, ENSG00000233656, TMEM170B, ENSG00000285639, AL353152.2, JARID2, ENSG00000271888, MYLIP, ENSG00000286631, SUMO2P13, DEK, LNC-LBCS, MBOAT1, ENSG00000227803, ENSG00000287483, E2F3, ENSG00000289981,
SOX4, GMNN, H3C1, H4C1, H3C2, H2AC4, H1-2, H4C3, H2BC4, ENSG00000291336, H2AC6, H1-4, ENSG00000291338, H2BC5, ENSG00000289117, ENSG00000216331, H3C4, H2AC7, H2BC7, ENSG00000282988, H4C5, H2BC8, H2AC8, H2AC9P, H1-3,
H2BC9, H3C7, BTN2A2, BTN2A3P, BTN2A1, ENSG00000290055, ZNF322, LINC00240, GUSBP2, H2BC11, H2AC11, H2BC12, MIR3143, H2AC12, LOC100131289, H2BC13, H2AC13, ENSG00000217862, H3C10, H2BC15, H2AC15, H3C12, H2BC17, H2AC17, ZSCAN31,
ENSG00000289467, ENSG00000290051, SMIM29, SMIM29-AS1, PPARD, FKBP5, BRPF3, ENSG00000246982, SRSF3, PPIL1, TBC1D22B, TMEM217, TMEM217B, CCDC167, GLO1, KIF6, MOCS1, TUBBP9, TDRG1, LINC00951, NFYA, OARD1, USP49, CCND3, TAF8,
TBCC, BICRAL, CNPY3, ENSG00000287825, PPP2R5D, PPP2R5D-DT, MRPL2, KLC4, SRF, MAD2L1BP, GTPBP2, ENSG00000237530, CYP39A1, SLC25A27, PGK2, LOC101927020, MCM3, ENSG00000216775, LOC730101, ELOVL5, PTP4A1, AL135905.1, LOC128125822, MTO1, ENSG00000289286,
HMGN3, LCA5, AL391840.3, TTK, BCKDHB, TENT5A, IBTK, TBX18, PKMP3, ORC3, RARS2, PNRC1, PNRC1-DT, CASP8AP2, POU3F2, RTN4IP1, QRSL1, ENSG00000287044, CDK19, AMD1, ENSG00000289198, MARCKS, DSE, TSPYL1, RSPH4A,
NUS1, ENSG00000289372, ASF1A, MAN1A1, AL078600.1, HSF2, HEY2, HEY2-AS1, STX7, MTFR2, BCLAF1, LOC124901408, PEX7, CCDC28A, CCDC28A-AS1, ENSG00000288714, LTV1, STXBP5-AS1, NUP43, RAET1G, ULBP2, FBXO5, AL080276.2, TFB1M, ARID1B,
LINC02901, WTAP, ACAT2, SOD2-OT1, SOD2, MRPL18, TCP1, LOC124901499, MPC1, ENSG00000261420, RAMACL, RPS6KA2, LOC102724357, PSMB1, TBP, SUN1, GET4, CHLSN, ZFAND2A, ZFAND2A-DT, MICALL2, ENSG00000225981, LFNG, GNA12, SDK1,
AP5Z1, TNRC18, ENSG00000290091, ACTB, AIMP2, PMS2, AC004895.1, USP42, CCZ1B, RPA3, UMAD1, ENSG00000283549, GLCCI1, PHF14, ARL4A, ETV1, ANKMY2, BZW2, TSPAN13, SNX13, ENSG00000279048, SP4, ENSG00000290069, HYCC1, NUP42,
IGF2BP3, ENSG00000289109, OSBPL3, CYCS, ENSG00000290106, ENSG00000288962, HOXA1, HOTAIRM1, ENSG00000276528, HIBADH, FKBP14, MTURN, LOC105375216, GGCT, GARS1, AVL9, STARD3NL, POLM, POLD2, DDX56, OGDH, PPIA, H2AZ2, H2AZ2-DT, NACAD,
SEPTIN7P2, ENSG00000291208, LINC01446, SEC61G, SEC61G-DT, MRPS17, CCT6A, PSPH, CHCHD2, ZNF736, ZNF680, ZNF107, ZNF138, ZNF273, ERV3-1, ENSG00000239985, CCT6A3P, ENSG00000289108, ZNF92, CCT6P1, LINC03006, CCT6A2P, ASL, TPST1, LINC00174,
LINC03011, KCTD7, ENSG00000284461, ENSG00000289177, GTF2IRD1P1, TYW1, ENSG00000291153, PMS2P4, TYW1B, PMS2P7, STAG3L3, BAZ1B, BCL7B, BUD23, DNAJC30, GTF2IRD1, GTF2I, ENSG00000277072, ENSG00000289346, ENSG00000290833, PMS2P2, STAG3L1, RHBDD2, TMEM120A, ENSG00000289059,
RSBN1L, APTR, PHTF2, TMEM60, ENSG00000279326, TMEM243, PEX1, RBM48, SAMD9, SLC25A13, ENSG00000284707, TECPR1, ZNF789, ZNF394, ZKSCAN5, MCM7, AP4M1, LAMTOR4, ENSG00000288976, PMS2P1, ENSG00000272752, ENSG00000290682, AGFG2, MOSPD3, ACTL6B,
GNB2, EPHB4, SLC12A9, SLC12A9-AS1, FIS1, FAM185A, AC105052.5, ENSG00000228393, ENSG00000239569, ENSG00000280439, CCDC71L, HBP1, DLD, DNAJB9, THAP5, LOC105375448, DOCK4, ZNF277, IFRD1, LOC128031837, ENSG00000288640, SAMTOR, GPR85, TES, ENSG00000275359,
LSM8, ING3, WNT16, AASS, ENSG00000234418, SND1, ENSG00000240790, ENSG00000242588, ENSG00000273270, CALU, TSPAN33, STRIP2, KLHDC10, CEP41, LOC101928782, CHCHD3, RNU6-92P, EXOC4, BPGM, CYREN, SLC13A4, CREB3L2, TRIM24, FMC1, FMC1-LUC7L2,
LUC7L2, AC083880.1, KLRG2, MKRN1, BRAF, CASP2, ENSG00000231840, TCAF1, EZH2, PDIA4, LOC155060, ZNF862, ATP6V0E2, ATP6V0E2-AS1, ZNF775, KCNH2, ABCB8, AGAP3, ABCF2, ABCF2-H2BK1, RHEB, LINC01003, ACTR3B, ENSG00000289146, INSIG1,
INSIG1-DT, MNX1, ENSG00000243479, FBXO25, AGPAT5, ENSG00000249898, PPP1R3B, ENSG00000248538, TNKS, FDFT1, AC069185.1, NAT1, LZTS1, NUDT18, PIWIL2, ENSG00000254064, NKX3-1, KCTD9, CDCA2, BNIP3L, SDAD1P1, STMN4, TRIM35, PTK2B, ESCO2,
RNU6-1276P, RNF122, PLPBP, BAG4, LSM1, NSD3, AC087623.2, LETM2, AC016813.1, ADAM9, TM2D2, GINS4, AP3M2, AC103724.3, MCM4, PRKDC, SNAI2, ENSG00000288761, LYPLA1, CHCHD7, PLAG1, AC022182.1, ARMC1, MTFR1, LACTB2,
XKR9, ENSG00000285579, TERF1, RDH10-AS1, ELOC, PEX2, ENSG00000288756, ZC2HC1A, ENSG00000286675, HEY1, LINC01607, ZBTB10, RBIS, RMDN1, OSGIN2, OTUD6B, OTUD6B-AS1, TRIQK, TMEM67, PDP1, MIR378D2HG, MIR378D2, RAD54B, NDUFAF6, CCNE2,
TP53INP1, POLR2K, YWHAZ, UBR5, KLF10, LOC101927245, AZIN1, ENSG00000289653, EIF3E, EMC2, EBAG9, EBAG9UORF, EIF3H, UTP23, SLC30A8, MED30, EXT1, ENPP2, DEPTOR, ENSG00000245330, TBC1D31, ATAD2, TMEM65, LINC00964, ENSG00000255313,
AC100858.4, SQLE, SQLE-DT, LOC105375747, CASC11, PHF20L1, ZFAT, AC083843.2, ENSG00000289405, SLC45A4, LINC00051, TSNARE1, AC134682.1, RHPN1, RHPN1-AS1, MAFA, SHARPIN, MAF1, HGH1, MROH1, HSF1, BOP1, ZFTRAF1, AC084125.1, GPT,
RECQL4, LRRC14, ZNF34, ZNF252P-AS1, ZNF252P, PUM3, ENSG00000289552, RCL1, BRD10, MIR4665, MPDZ, AL162386.2, APTX, NOL6, UBAP1, NUDT2, KIF24, DCTN3, SIGMAR1, GALT, ENSG00000258728, DNAJB5, DNAJB5-DT, VCP, FANCG,
STOML2, ATOSB, ENSG00000288586, TMEM8B, HINT2, FAM221B, ENSG00000285645, CLTA, GNE, ZBTB5, POLR1E, TRMT10B, ALDH1B1, KLF9, ABHD17B, C9orf85, LINC01504, ANXA1, PSAT1, TLE4, HNRNPK, RMI1, AL161447.2, AL353752.2, CTSL,
CKS2, IARS1, BICD2, FAM120AOS, PTPDC1, MIRLET7A1HG, PCAT7, ZNF367, CDC14B, NANS, TBC1D2, TGFBR1, ERP44, INVS, ZNF189, MRPL50, TMEM246-AS1, RNF20, PGAP4, FKBP15, SLC31A1, AL138895.1, MEGF9, CUTALP, PHF19,
CNTRL, STOM, LOC102723324, LHX6, AL359636.2, PDCL, ZBTB26, RABGAP1, ENSG00000286718, STRBP, MIR181A2HG, RPL35, ARPC5L, SCAI, HSPA5, HSPA5-DT, ENSG00000229582, RALGPS1, SLC2A8, STXBP1, TTC16, PTRH1, TOR2A, AL162586.2, FPGS,
ST6GALNAC6, PIP5KL1, EEIG1, SLC25A25, AL360268.1, BBLN, GOLGA2, SWI5, ODF2, ZDHHC12, ENSG00000223478, ENDOG, SPOUT1, MIGA2, DOLPP1, AL592211.2, IER5L, ENSG00000179082, C9orf78, USP20, EXOSC2, ABL1, LOC128092248, NUP214, PLPP7
